Set: sideroblastic anemia
Species: Homo sapiens
Database: Harmonizome dataset DISEASES Text-mining Gene-Disease Association Evidence Scores
Description: An aplastic anemia where the bone marrow produces ringed sideroblasts rather than healthy red blood cells (erythrocytes). (Human Disease Ontology, DOID_8955)
Set type: disease
Association: gene-disease associations from automated text-mining of biomedical literature
Measurement: association by text-mining

Genes (109):
ALAS2, ABCB7, ALAS1, PUS1, SLC25A38, GLRX5, YARS2, SFXN2, FTL, FTH1, FECH, RARS1, PUS3, GOT1, SFXN1, YARS1, GOT2, ISCU, SFSWAP, GALNT9, SUCLA2, PDXK, SLC25A40, TRNT1, TFR2,
HFE, TF, PJA1, CPOX, FXN, HJV, EGOT, ABCB10, TFRC, ALAD, FTMT, TRMU, SLC25A37, HAMP, SLC19A2, ATCAY, MDH2, UROD, DARS2, MMP17, SLC40A1, UROS, EP400, SFXN4, SORD,
BPIFA1, MT-ATP8, GATM, HBB, ACO2, GGT1, ACO1, ENO3, STOM, ALPG, ALPP, ALPL, ABAT, GGT2P, HMBS, PGK1, ULK1, TADA1, HEPH, CHPF, NFE2, TDO2, IL3, RPIA, SEC23B,
PKLR, PIK3C2A, PIDD1, PANK2, IDH2, PKM, TFE3, SACS, GFM1, CD2, IL2RG, APRT, PIGA, BCS1L, TKT, HTRA2, SOD2, OGDH, NPTX2, TFAM, MDH1, CDSN, SERPINA7, TET2, TWNK,
LDHA, POLG, LARS1, TAT, CS, ACP3, HK1, IDH1, AHSG
